Organism: Rattus norvegicus
Source: Alliance of Genome Resources disease annotations
Evidence codes: IEA electronic annotation

Associated genes (1):
- Man2c1 (mannosidase, alpha, class 2C, member 1): implicated via orthology, IEA based on MAN2C1 (Hsa)

Disease: congenital disorder of deglycosylation 2
A carbohydrate metabolic disorder characterized by variable associated features such as dysmorphic facies, impaired intellectual development, and brain anomalies, including polymicrogyria, interhemispheric cysts, hypothalamic hamartoma, callosal anomalies, and hypoplasia of brainstem and cerebellar vermis that has material basis in homozygous or compound heterozygous mutation in the MAN2C1 gene on chromosome 15q24.
Identifier: DOID:0060990
Synonyms: CDDG2; MAN2C1-RELATED DISORDER
Parent terms: is a autosomal recessive disease; is a congenital disorder of deglycosylation; is a intellectual disability; is a Facies; is a brain disease
